# rubella vaccination

Organism: Homo sapiens
Source: Harmonizome dataset GAD Gene-Disease Associations
Set type: disease
Association: gene-disease associations curated from genetic association studies
Measurement: genetic association by data aggregation from genome-wide association and other genetic association studies

disease cluster belonging to disease group immune (Genetic Association Database)

Genes (13):
IL6 HLA-C HLA-DQB1 IFNG HLA-B IL10 HFE IL2 TNF IL4 IL5 HLA-DQA1 IL12A
